OV56 OVARY
Homo sapiens, Enrichr library Cancer Cell Line Encyclopedia

Set type: genes highly expressed in a cancer cell line relative to other lines
Resource: https://portals.broadinstitute.org/ccle/home

Genes (134):
- ABI3BP (ABI family member 3 binding protein)
- ADAMTS18 (ADAM metallopeptidase with thrombospondin type 1 motif 18)
- ALOXE3 (arachidonate epidermal lipoxygenase 3)
- AOC3 (amine oxidase copper containing 3)
- APBA3 (amyloid beta precursor protein binding family A member 3)
- APRG1 (APRG1 tumor suppressor candidate)
- ASIC5 (acid sensing ion channel subunit family member 5)
- BEST2 (bestrophin 2)
- BLZF1 (basic leucine zipper nuclear factor 1)
- C5AR1 (complement C5a receptor 1)
- CA5BP1 (carbonic anhydrase 5B pseudogene 1)
- CCL20 (C-C motif chemokine ligand 20)
- CDHR1 (cadherin related family member 1)
- CFAP96 (cilia and flagella associated protein 96)
- CHRDL1 (chordin like 1)
- CITED4 (Cbp/p300 interacting transactivator with ED-rich tail 4)
- CLDN16 (claudin 16)
- CLEC4E (C-type lectin domain family 4 member E)
- COG6 (component of oligomeric golgi complex 6)
- COL23A1 (collagen type XXIII alpha 1 chain)
- COLEC10 (collectin subfamily member 10)
- CORO6 (coronin 6)
- CSF1 (colony stimulating factor 1)
- CYLC1 (cylicin 1)
- DAOA (D-amino acid oxidase activator)
- DCST2 (DC-STAMP domain containing 2)
- DRC10 (dynein regulatory complex subunit 10)
- DSCAML1 (DS cell adhesion molecule like 1)
- EXD3 (exonuclease 3'-5' domain containing 3)
- FLJ31356
- FMO6P (flavin containing dimethylaniline monoxygenase 6, pseudogene)
- FPR1 (formyl peptide receptor 1)
- GNRH1 (gonadotropin releasing hormone 1)
- GUCA1B (guanylate cyclase activator 1B)
- H1-6 (H1.6 linker histone, cluster member)
- H4C2 (H4 clustered histone 2)
- HAS3 (hyaluronan synthase 3)
- HOXD12 (homeobox D12)
- IDO1 (indoleamine 2,3-dioxygenase 1)
- IGDCC4 (immunoglobulin superfamily DCC subclass member 4)
- IL4I1 (interleukin 4 induced 1)
- INSC (INSC spindle orientation adaptor protein)
- ITGA10 (integrin subunit alpha 10)
- JMJD6 (jumonji domain containing 6, arginine demethylase and lysine hydroxylase)
- KRT82 (keratin 82)
- LINC00347 (long independently transcribed non-coding RNA 347)
- LINC00421 (long independently transcribed non-coding RNA 421)
- LINC00460 (long independently transcribed non-coding RNA 460)
- LMTK3 (lemur tail kinase 3)
- LOC100129196
- LOC100129597
- LOC100190939
- LOC100272228
- LOC100505820
- LOC100505947
- LOC100506421
- LOC100506802
- LOC100506838
- LOC100506999
- LOC100507043
- LOC100507201
- LOC100507235
- LOC100652911
- LOC100652951
- LOC157381
- LOC283624
- LOC284950 (uncharacterized LOC284950)
- LOC285084
- LOC387895
- LOC645188 (uncharacterized LOC645188)
- LOC84931
- MAL (mal, T cell differentiation protein (MAL blood group))
- MBD3L1 (methyl-CpG binding domain protein 3 like 1)
- MEFV (MEFV innate immunity regulator, pyrin)
- MT1M (metallothionein 1M)
- MT4 (metallothionein 4)
- MTSS1 (MTSS I-BAR domain containing 1)
- NR2E3 (nuclear receptor subfamily 2 group E member 3)
- NRBP2 (nuclear receptor binding protein 2)
- OLAH (oleoyl-ACP hydrolase)
- OR10A3 (olfactory receptor family 10 subfamily A member 3)
- OR3A1 (olfactory receptor family 3 subfamily A member 1)
- PAQR5 (progestin and adipoQ receptor family member 5)
- PAX8 (paired box 8)
- PCDH11X (protocadherin 11 X-linked)
- PDE6A (phosphodiesterase 6A)
- PDLIM3 (PDZ and LIM domain 3)
- PDZK1IP1 (PDZK1 interacting protein 1)
- PER1 (period circadian regulator 1)
- PHF1 (PHD finger protein 1)
- PIGL (phosphatidylinositol glycan anchor biosynthesis class L)
- PLSCR2 (phospholipid scramblase 2)
- POLN (DNA polymerase nu)
- PREX2 (phosphatidylinositol-3,4,5-trisphosphate dependent Rac exchange factor 2)
- PRM2 (protamine 2)
- PRM3 (protamine 3)
- PRR35 (proline rich 35)
- PRSS53 (serine protease 53)
- PYGB (glycogen phosphorylase B)
- RASIP1 (Ras interacting protein 1)
- RFPL3S (RFPL3 antisense)
- RHOXF1 (Rhox homeobox family member 1)
- RNF175 (ring finger protein 175)
- RRAD (RRAD, Ras related glycolysis inhibitor and calcium channel regulator)
- SAA3P (serum amyloid A3, pseudogene)
- SEC14L1 (SEC14 like lipid binding 1)
- SEC14L2 (SEC14 like lipid binding 2)
- SEMG2 (semenogelin 2)
- SHISA9 (shisa family member 9)
- SIRPG (signal regulatory protein gamma)
- SNX31 (sorting nexin 31)
- SOD2 (superoxide dismutase 2)
- SPACA7 (sperm acrosome associated 7)
- SPSB3 (splA/ryanodine receptor domain and SOCS box containing 3)
- SPX (spexin hormone)
- STX1B (syntaxin 1B)
- SYCE1 (synaptonemal complex central element protein 1)
- SYT13 (synaptotagmin 13)
- TAS2R9 (taste 2 receptor member 9)
- TEKT3 (tektin 3)
- TIMD4 (T cell immunoglobulin and mucin domain containing 4)
- TKT (transketolase)
- TLR2 (toll like receptor 2)
- TSC22D3 (TSC22 domain family member 3)
- TTC29 (tetratricopeptide repeat domain 29)
- USP29 (ubiquitin specific peptidase 29)
- WDR97 (WD repeat domain 97)
- WFDC21P (WAP four-disulfide core domain 21, pseudogene)
- WHAMM (WASP homolog associated with actin, golgi membranes and microtubules)
- ZBTB16 (zinc finger and BTB domain containing 16)
- ZBTB43 (zinc finger and BTB domain containing 43)
- ZHX3 (zinc fingers and homeoboxes 3)
- ZNF805 (zinc finger protein 805)
- ZRSR2 (zinc finger CCCH-type, RNA binding motif and serine/arginine rich 2)
